Organism: Homo sapiens
Source: miEAA, NPInter mature

microRNAs (4):
hsa-miR-380-3p, hsa-miR-4279, hsa-miR-503-5p, hsa-miR-1276

microRNA set: GDAP2
